Term: Apolipoprotein A-II associated Amyloidosis
Species: Homo sapiens
Database: DISEASES (Jensen lab), knowledge channel; confidence from 1 to 5
Identifier: AmyCo:22

Genes annotated directly: confidence 4, AmyCo (5):
ACTB, APCS, APOA2, APOA4, APOE
